maltose catabolic process
Pseudomonas aeruginosa PAO1, Gene Ontology annotations

The chemical reactions and pathways resulting in the breakdown of the disaccharide maltose (4-O-alpha-D-glucopyranosyl-D-glucopyranose).

Identifier: GO:0000025
Synonyms: malt sugar catabolic process; malt sugar catabolism; maltose breakdown; maltose degradation
Parent terms: is a maltose metabolic process; is a disaccharide catabolic process
Aspect: biological process
Evidence codes: IBA biological aspect of ancestor

Genes annotated directly (1):
- PA2163 (4-alpha-glucanotransferase): involved in, IBA
